positive regulation of dephosphorylation
Canis lupus familiaris, Gene Ontology annotations

Any process that activates or increases the frequency, rate or extent of removal of phosphate groups from a molecule.

Identifier: GO:0035306
Synonyms: up regulation of dephosphorylation; up-regulation of dephosphorylation; upregulation of dephosphorylation
Parent terms: is a regulation of dephosphorylation; is a positive regulation of phosphate metabolic process
Regulates: positively regulates dephosphorylation
Aspect: biological process
Evidence codes: IEA electronic annotation

Genes annotated directly (1):
- IGBP1 (immunoglobulin binding protein 1): involved in, IEA
